Set: carboxylic acid transmembrane transporter activity (GO:0046943)
Species: Caenorhabditis elegans
Database: WormEnrichr library GO Molecular Function 2018
Set type: genes annotated to a Gene Ontology molecular function

Genes (23):
- slc-36.2 (Amino acid transporter transmembrane domain-containing protein)
- Y51F10.4 (Aa_trans domain-containing protein;Amino acid transporter transmembrane domain-containing protein)
- unc-47 (Vesicular GABA transporter)
- slc-36.1 (Amino acid transporter transmembrane domain-containing protein)
- slc-36.3 (Amino acid transporter transmembrane domain-containing protein)
- slc-25A21 (Mitochondrial 2-oxodicarboxylate carrier)
- Y32F6A.4 (Amino acid transporter transmembrane domain-containing protein)
- F21D12.3 (Amino acid transporter transmembrane domain-containing protein)
- skat-1 (putative amino acid transporter skat-1)
- slc-36.4 (Amino acid transporter transmembrane domain-containing protein)
- Y59H11AR.4 (Amino acid transporter transmembrane domain-containing protein)
- mct-6 (Major facilitator superfamily (MFS) profile domain-containing protein)
- mct-5 (Major facilitator superfamily (MFS) profile domain-containing protein)
- R02F2.8 (Amino acid transporter transmembrane domain-containing protein)
- gem-1 (MFS domain-containing protein)
- slc-36.5 (Amino acid transporter transmembrane domain-containing protein)
- slcf-1 (MFS domain-containing protein)
- Y18D10A.23 (Amino acid transporter transmembrane domain-containing protein)
- mct-4 (MFS domain-containing protein;Major facilitator superfamily (MFS) profile domain-containing protein)
- F13H10.3 (Amino acid transporter transmembrane domain-containing protein;Sodium-coupled neutral amino acid transporter 9 homolog)
- Y4C6B.2 (Amino acid transporter transmembrane domain-containing protein)
- mct-2 (MFS domain-containing protein;Major facilitator superfamily (MFS) profile domain-containing protein;Monocarboxylate transporter 14)
- mct-3 (Major facilitator superfamily (MFS) profile domain-containing protein)
